Organism: Bos taurus
Source: Gene Ontology annotations
Aspect: biological process
Evidence codes: IEA electronic annotation; ISS sequence or structural similarity

Genes annotated directly (2):
- SKIC3 (SKI3 subunit of superkiller complex): involved in, IEA
- SKIC8 (SKI8 subunit of superkiller complex): involved in, ISS

GO term: nuclear-transcribed mRNA catabolic process, 3'-5' exonucleolytic nonsense-mediated decay
The chemical reactions and pathways resulting in the breakdown of the nuclear-transcribed mRNA transcript body of an mRNA in which an amino-acid codon has changed to a nonsense codon; occurs when the 3' end is not protected by a 3'-poly(A) tail; degradation proceeds in the 3' to 5' direction.
Identifier: GO:0070478
Synonyms: 3'-5' NMD; 3'-5' nonsense-mediated decay; 3'-5' nonsense-mediated mRNA decay; nuclear-transcribed mRNA breakdown, 3'-5' exonucleolytic nonsense-mediated decay; nuclear-transcribed mRNA catabolism, 3'-5' exonucleolytic nonsense-mediated decay; nuclear-transcribed mRNA degradation, 3'-5' exonucleolytic nonsense-mediated decay
Parent terms: is a nuclear-transcribed mRNA catabolic process, nonsense-mediated decay
